intracellular calcium ion homeostasis
Danio rerio, Gene Ontology annotations

A homeostatic process involved in the maintenance of a steady state level of calcium ions within a cell.

Identifier: GO:0006874
Synonyms: cellular calcium ion homeostasis
Parent terms: is a intracellular monoatomic cation homeostasis; is a calcium ion homeostasis
Child terms with annotated genes: endoplasmic reticulum calcium ion homeostasis (5); regulation of cytosolic calcium ion concentration (13); mitochondrial calcium ion homeostasis (8)
Aspect: biological process
Evidence codes: IBA biological aspect of ancestor; IDA direct assay; IEA electronic annotation; IGI genetic interaction; IMP mutant phenotype; ISS sequence or structural similarity

Genes annotated directly (4):
- gprc6a (G protein-coupled receptor, class C, group 6, member A): acts upstream of or within, IDA PMID:15537883
- homer1b (homer scaffold protein 1b): acts upstream of or within, IGI with ZFIN:ZDB-MRPHLNO-131025-4 PMID:23936160
- rgn (regucalcin): involved in, ISS
- wwox (WW domain containing oxidoreductase): acts upstream of or within, IMP PMID:25649963

Genes annotated directly: involved in, IEA (8):
atp2c1, casr, ryr1a, ryr1b, ryr2a, ryr2b, ryr3, stc2b

Genes annotated directly: involved in, IBA (15):
- dhrs7cb (dehydrogenase/reductase 7Cb)
- atp13a1 (ATPase 13A1)
- slc8a3 (solute carrier family 8 member 3)
- si:ch211-202p1.5 (si:ch211-202p1.5)
- slc24a2b (solute carrier family 24 member 2b)
- slc24a3 (solute carrier family 24 member 3)
- edn2 (endothelin 2)
- slc24a1 (solute carrier family 24 member 1)
- atp2a3 (ATPase sarcoplasmic/endoplasmic reticulum Ca2+ transporting 3)
- si:dkey-28b4.8 (si:dkey-28b4.8)
- stim1a (stromal interaction molecule 1a)
- slc24a4a (solute carrier family 24 member 4a)
- slc24a4b (solute carrier family 24 member 4b)
- atp2a1l (ATPase sarcoplasmic/endoplasmic reticulum Ca2+ transporting 1, like)
- slc8a2b (solute carrier family 8 member 2b)

Further genes annotated to more specific terms (26):
mcu, selenok, ccdc47, kcnh1b, trpc2a, tmco1, clcc1, smdt1b, herpud1, sv2bb, cav1, smdt1a, tmem178a, fyna, trpc3, micu2, asph, trpc6b, mcur1, atp2b3a, pdzd8, trpc5a, trpc4b, letm1, tmem64,
micu1
